Gene-disease associations from all sources, text mining included, DisGeNET
Organism: Homo sapiens

ACROMESOMELIC DYSPLASIA, DEMIRHAN TYPE: BMPR1B
ACROMESOMELIC DYSPLASIA, MAROTEAUX TYPE: NPR2, SPAG8, IGF1, NPPC, GDF5
ACTH-INDEPENDENT MACRONODULAR ADRENAL HYPERPLASIA 2: ARMC5, POMC, GNAS, SLC2A1
ACTH-dependent Cushing's syndrome: POMC, GHSR, PRL
ACTN3 DEFICIENCY: ACTN3, ACTN2, BGLAP, CAPN3
ACUTE ALCOHOL WITHDRAWAL: MPDZ, ANPEP, CYP2C19, MAOA
ADAMS-OLIVER SYNDROME 2: DOCK6
ADAMS-OLIVER SYNDROME 3: RBPJ
ADAMS-OLIVER SYNDROME 4: EOGT
ADAMS-OLIVER SYNDROME 5: NOTCH1
ADAMS-OLIVER SYNDROME 6: DLL4
ADENOCARCINOMA, COLONIC, SOMATIC: RAD54L
ADENOMA, CORTISOL-PRODUCING: CYP21A2
ADENOMATOUS POLYPOSIS COLI WITH CONGENITAL CHOLESTEATOMA: APC
ADH-Resistant Diabetes Insipidus: AQP2, AVPR2, PRKCA
ADIPONECTIN, SERUM LEVEL OF, QUANTITATIVE TRAIT LOCUS 1: ADIPOQ
ADIPONECTIN, SERUM LEVEL OF, QUANTITATIVE TRAIT LOCUS 2: ADIPOQ, ADIPQTL2
ADIPONECTIN, SERUM LEVEL OF, QUANTITATIVE TRAIT LOCUS 3: ADIPOQ, ADIPQTL3
ADNP-related multiple congenital anomalies, intellectual disability, autism spectrum disorder: ADNP
ADRENAL ADENOMA, SOMATIC: MEN1
ADRENAL INSUFFICIENCY, CONGENITAL, WITH 46,XY SEX REVERSAL, PARTIAL OR COMPLETE: CYP11A1, STAR
ADRENAL INSUFFICIENCY, NR5A1-RELATED: NR5A1
ADRENOCORTICAL TUMOR, SOMATIC: GNAI2, PRKAR1A
ADULT POLYGLUCOSAN BODY NEUROPATHY: GBE1
ADVANCED SLEEP PHASE SYNDROME, FAMILIAL, 1: PER2
ADVANCED SLEEP PHASE SYNDROME, FAMILIAL, 2: CSNK1D, ARHGDIA
ADVANCED SLEEP PHASE SYNDROME, FAMILIAL, 3: PER3
AERODIGESTIVE TRACT CANCER, SQUAMOUS CELL, ALCOHOL-RELATED, PROTECTION AGAINST: AVPR1B, SLC29A1, GGT1
AGAMMAGLOBULINEMIA 1: IGHM
AGAMMAGLOBULINEMIA 1, AUTOSOMAL RECESSIVE: IGHM, BTK
AGAMMAGLOBULINEMIA 2, AUTOSOMAL RECESSIVE: IGLL1
AGAMMAGLOBULINEMIA 3: CD79A
AGAMMAGLOBULINEMIA 3, AUTOSOMAL RECESSIVE: CD79A
AGAMMAGLOBULINEMIA 4, AUTOSOMAL RECESSIVE: BLNK
AGAMMAGLOBULINEMIA 5, AUTOSOMAL DOMINANT: LRRC8A
AGAMMAGLOBULINEMIA 6: CD79B
AGAMMAGLOBULINEMIA 6, AUTOSOMAL RECESSIVE: CD79B
AGAMMAGLOBULINEMIA 7, AUTOSOMAL RECESSIVE: PIK3R1
AGAMMAGLOBULINEMIA 8, AUTOSOMAL DOMINANT: TCF3
AGAMMAGLOBULINEMIA, X-LINKED, TYPE 2 (disorder): SH3KBP1
